Disease: esophageal carcinoma
Species: Rattus norvegicus
Database: Rat Genome Database disease ontology annotations
Description: A esophageal cancer that has material basis in abnormally proliferating cells derives from epithelial cells.
Identifier: DOID:1107
Synonyms: cancer of esophagus; cancer of oesophagus; carcinoma of esophagus; carcinoma of oesophagus; esophageal carcinoma, somatic
Parent terms: is a carcinoma; is a esophageal cancer
Child terms with annotated genes: esophagus squamous cell carcinoma (188); esophagus adenocarcinoma (52); esophagus small cell carcinoma (1)
Evidence codes: ISO sequence orthology

Genes annotated directly (19):
- Acod1 (aconitate decarboxylase 1): ISO PMID:37793345
- Akt1 (AKT serine/threonine kinase 1): severity, ISO PMID:19164214
- Birc7 (baculoviral IAP repeat-containing 7): disease progression, ISO PMID:31964418
- Brca2 (BRCA2, DNA repair associated): ISO from ClinVar PMID:17972177
- Dcc (DCC netrin 1 receptor): ISO from ClinVar
- Fgfr2 (fibroblast growth factor receptor 2): ISO from ClinVar PMID:25157968
- Grb7 (growth factor receptor bound protein 7): exacerbates, ISO PMID:8988034
- Hras (HRas proto-oncogene, GTPase): ISO from ClinVar PMID:11150980
- Htra1 (HtrA serine peptidase 1): disease progression, ISO PMID:22935172
- Jak2 (Janus kinase 2): treatment, ISO PMID:25724470
- Lrrc56 (leucine rich repeat containing 56): ISO from ClinVar PMID:11150980
- Map2k7 (mitogen activated protein kinase kinase 7): exacerbates, ISO PMID:32831056
- Msh6 (mutS homolog 6): ISO from ClinVar PMID:10537275
- Msr1 (macrophage scavenger receptor 1): ISO from ClinVar
- Pik3ca (phosphatidylinositol-4,5-bisphosphate 3-kinase, catalytic subunit alpha): ISO from ClinVar PMID:15016963
- Slc7a5 (solute carrier family 7 member 5): severity, ISO PMID:15906366
- Smad4 (SMAD family member 4): ISO from ClinVar PMID:10479724
- Stat3 (signal transducer and activator of transcription 3): treatment, ISO PMID:25724470
- Tp53 (tumor protein p53): ISO from ClinVar PMID:10089074; ISO from ClinVar PMID:25294809

Further genes annotated to more specific terms (216):
Slc16a10, Sod2, Tcn2, Cdkn2a, Kmt2d, Casp8, Dpp4, Becn1, Axin1, Fat4, Stim1, Cdkn2b, Tnxb, Mmp12, Mmp14, Msh2, Lta, Chrnb4, Ptch1, Cyp24a1, Mlh1, Bst2, Gdi2, Fat1, Cyp26b1,
Fanca, Kmt2c, Gstt1, Mbd4, Tpm2, Mmp3, Rictor, Fap, Glo1, Tnfaip3, Blvrb, Fubp1, Junb, Kdm5b, Cyp1b1, Kdr, Bcl2, Spart, Vdr, Cstb, Ephb4, Ezh2, Zcchc12, Kdm4c, Tap2,
Ccnd1, Birc3, Egfr, Ptger3, Ptges, Adcyap1, Mmp9, Chrna7, Slc22a18, Bmi1, Ptger2, Rb1, Crebbp, Gpx7, Krt14, Atm, Runx1, Nell1, Tap1, Tnfrsf10b, Col14a1, Notch3, Brca1, Tymp, Atp1b2,
Mgmt, Sall4, Cyp1a1, Ptger4, Fgfr4, Sox2, Tnfaip8, Mmp2, Hmgb1, Socs1, Psmb9, Ca12, Dab2ip, Tet3, Wrap53, Mad2l1, Dnmt3b, Krt13, Crtc1, Mir494, Ptgs1, Map3k1, Abcc2, Spen, Krt16,
Capza1, Efnb2, Bub1b, Xpo1, Chrna5, Slc52a3, Ep300, Mir21, Erbb4, Mir31, Ghrl, Bmp6, Cyp19a1, Sult1a1, Rnf6, Psme1, Tagln, Ctsb, Aldh2, Ptprt, Slc39a6, Cchcr1, Fes, Ptgs2, Azgp1,
Mmp1, Krt7, Hif1a, Notch1, Epb41l3, Pbx3, Gsto1, Dido1, Cdc5l, Foxp1, Mir127, Clptm1l, Uty, Cfl1, Usp8, Tert, Tlr4, Serpinb3, Fat2, Fasn, Txndc17, Gpx3, Gstp1, B2m, Psme2,
Plce1, Pagr1, Krt17, Ehmt2, Pfn1, Foxa1, Abl1, Lzts1, Anxa1, Loxl2, Ogg1, Ehmt1, Arid1a, Emx2, Cyp26a1, Tgfbr2, Fat3, Crabp1, Notch2, Ca2, Kat2b, Calr, Clic1, Runx3, Mir217,
Dock2, Cxcr4, Cbx8, Mir193a, Mir10a, Cdkn1a, Fkbp1a, Elmo1, Azin1, Wwox, Tpi1, Csf1r, H19, Idh2, Setd5, Prdx1, Mir423, Smo, Sting1, Nfe2l2, Runx2, Fas, Gstm1, Kdm6a, Ventx,
Hmgn5, Xrcc1, Slc1a5, Ca1, Tpm1, Tet2, Krt19, Sfn, Fbxw7, Nos3, Ajuba, Hspa5, Ercc1, Mt1a, Barx1, Hoxb7
